Organism: Homo sapiens
Source: DGIdb

Targets (4):
- PDE4A (phosphodiesterase 4A): inhibitor; ChEMBL, GuideToPharmacology, TTD
- PDE4B (phosphodiesterase 4B): inhibitor; ChEMBL, TTD
- PDE4C (phosphodiesterase 4C): inhibitor; ChEMBL
- PDE4D (phosphodiesterase 4D): inhibitor; ChEMBL, TTD

Compound: REVAMILAST
